GO term: L-lysine transmembrane transporter activity
Species: Candida albicans SC5314
Database: Gene Ontology annotations
Description: Enables the transfer of L-lysine from one side of a membrane to the other. L-lysine is 2,6-diaminohexanoic acid.
Identifier: GO:0015189
Parent terms: is a basic amino acid transmembrane transporter activity; is a L-amino acid transmembrane transporter activity
Aspect: molecular function
Evidence codes: IBA biological aspect of ancestor; IDA direct assay; IEA electronic annotation

Genes annotated directly (3):
- CAN1 (Can1p): enables, IDA PMID:9180275; IDA PMID:8299168
- CAALFM_C604110WA (aspartate/glutamate transporter): enables, IEA; IBA
- AVT7 (Avt7p): enables, IBA

Genes annotated directly: enables, IEA (4):
AVT4 GAP2 CAALFM_C403700WA GAP1
